# regulation of ERAD pathway

Organism: Rattus norvegicus
Source: Gene Ontology annotations
Aspect: biological process
Evidence codes: IBA biological aspect of ancestor; ISO sequence orthology

Any process that modulates the frequency, rate or extent of ERAD pathway.

Genes annotated directly (2):
- Usp19 (ubiquitin specific peptidase 19): involved in, ISO
- Herpud1 (homocysteine inducible ER protein with ubiquitin like domain 1): involved in, IBA; ISO

Further genes annotated to more specific terms (22):
Aqp11 Atxn3 Bag6 Bcap31 Cav1 Rnf185 Rnft1 Rnft2 Sgta Sik2 Stub1 Svip Tmem259 Tmem67 Tmx1 Ubqln1 Ubqln2 Ubxn1 Ubxn2a Usp13 Usp14 Usp25

Identifier: GO:1904292
Synonyms: regulation of endoplasmic reticulum-associated degradation
Parent terms: is a regulation of proteasomal protein catabolic process; is a regulation of response to endoplasmic reticulum stress
Regulates: regulates ERAD pathway
Child terms with annotated genes: negative regulation of ERAD pathway (7); positive regulation of ERAD pathway (17)
